# G protein-coupled purinergic nucleotide receptor signaling pathway

Organism: Canis lupus familiaris
Source: Gene Ontology annotations
Aspect: biological process
Evidence codes: IEA electronic annotation

A G protein-coupled receptor signaling pathway initiated by an extracellular purine nucleotide binding to its receptor, and ending with the regulation of a downstream cellular process.

Genes annotated directly: involved in, IEA (10):
- GPR171 (G protein-coupled receptor 171)
- GPR87 (G protein-coupled receptor 87)
- P2RY1 (purinergic receptor P2Y1)
- P2RY11 (purinergic receptor P2Y11)
- P2RY12 (purinergic receptor P2Y12)
- P2RY14 (purinergic receptor P2Y14)
- P2RY2 (purinergic receptor P2Y2)
- P2RY6 (pyrimidinergic receptor P2Y6)
- P2RY8 (P2Y receptor family member 8)
- PTAFR (platelet activating factor receptor)

Identifier: GO:0035589
Synonyms: G-protein coupled purinergic nucleotide receptor signaling pathway; G-protein coupled purinergic nucleotide receptor signalling pathway; P2Y receptor signaling pathway
Parent terms: is a purinergic nucleotide receptor signaling pathway
